Organism: Xenopus laevis
Source: Xenbase phenotype annotations

Genes whose perturbation gives this phenotype (2):
- aldh1a2.L (aldehyde dehydrogenase 1 family member A2 L homeolog): morpholino injection PMID:22405964
- aldh1a2.S (aldehyde dehydrogenase 1 family member A2 S homeolog): morpholino injection PMID:22405964

Phenotype: decreased size of the head mesenchyme
An abnormal reduction in the size of the head mesenchyme.
Identifier: XPO:0103435
Synonyms: abnormally small head mesenchyme
